Compound: JH-II-127
Species: Homo sapiens
Database: Probes & Drugs

Targets (9):
- CLK4 (CDC like kinase 4): inhibitor; biochemical pActivity 6.14
- CLK1 (CDC like kinase 1): inhibitor; biochemical pActivity 5.96
- TTK (TTK protein kinase): inhibitor; biochemical pActivity 7.12
- GAK (cyclin G associated kinase): inhibitor; biochemical pActivity 6.0
- MAPK9 (mitogen-activated protein kinase 9): inhibitor; biochemical pActivity 6.11
- MYLK3 (myosin light chain kinase 3): inhibitor
- MAPK8 (mitogen-activated protein kinase 8): inhibitor; biochemical pActivity 6.24
- LRRK2 (leucine rich repeat kinase 2): inhibitor; biochemical pActivity 8.18
- CHEK2 (checkpoint kinase 2): inhibitor
